Organism: Homo sapiens
Source: ChEA3, Enrichr query co-occurrence library
Content: the 300 genes that most often appear with the factor in gene lists submitted for enrichment analysis

Co-occurring genes (298):
NCOA3, PDPK1, CTDSP2, NFIB, LRIG1, PCMTD1, HOOK1, LCOR, NFAT5, MBNL1, TBL1XR1, KLHL24, NLRP6, CHD6, RORA, TRAF3, ATRX, HOOK2, QSER1, SLC38A2, PXDN, NFIA, BRWD1, TNRC6B, PHIP,
ARID5B, FOXN3, CHD9, IGF1R, ZNF292, KMT2C, ADD3, PIK3R1, NR3C1, BHLHE40, NR1D2, TAOK1, MED13, ZNF148, AFF4, PTEN, UTRN, MGAM, HOOK3, BPTF, PUM2, LPP, PHC3, HHAT, POLR1G,
LIFR, PHF3, BAZ2B, HNRNPU, FOXP1, ARHGEF12, COLEC11, MSI2, TNPO1, WNK1, SRCAP, REV3L, ERBIN, KLF9, PKN1, BBX, INSL6, SMG1, BMPR2, NIPBL, TEAD1, VPS13C, JMJD1C, AHNAK, JARID2,
FZD9, TXNIP, PNISR, NUFIP2, JMY, CREBRF, INO80D, ETNK1, ATXN1, HIPK3, HIPK2, ETS1, DPYSL2, ITM2C, PRNP, TET2, CDK6, MED13L, ARHGAP5, USP34, ANKRD12, PCMTD2, KAT6B, SLC38A1, ZFHX3,
CELSR1, KLF12, NCOA2, AFF1, ZBTB20, EGR1, EPRS1, HECA, MLF2, CPEB4, TCF7L2, BCLAF1, NUCKS1, RICTOR, SLC25A36, GNPDA1, FCHO2, RSF1, IRS2, OSBPL8, FEM1C, CNOT6L, TGFBR3, MXI1, ZKSCAN1,
RREB1, LUC7L3, LNPEP, PTBP3, TRPS1, NEDD4L, DMXL1, RBM39, CHD2, NAP1L1, TRIP12, NRIP1, MKLN1, PIGU, ASH1L, FRYL, ZMYM2, DDR2, PRKCSH, TFDP2, CREB1, XPO1, MBTD1, ARID1B, SORL1,
YPEL2, PTP4A3, MBNL2, KMT2A, RBPJ, PPM1A, KLF3, SATB1, PUM1, UBN2, IL6ST, FOXO3, KLF6, TFRC, OGA, PLPPR3, SESN3, STAG2, SBNO1, MYCBP2, TMEM245, OGT, SMARCA2, MTUS1, UBR3,
TRIM33, AEBP2, FNDC3B, IRF2BP2, CELF2, VPS13B, ZBTB10, TMEM106B, AKAP13, ENAH, GLCCI1, SKIL, N4BP2L2, SERBP1, SOS1, ZMAT3, ATP8A1, HELZ, CREBBP, ELK4, RFX7, DCP2, AKAP11, VEGFA, AURKB,
NF1, ARID4B, ZEB2, PBX1, PSIP1, SLC4A7, NEK7, FAM117B, CD2AP, MAN2A1, FBXL3, RSBN1, MAP3K1, DDX17, RAB11FIP2, RERE, RB1CC1, WSB1, BIRC6, ADNP, PICALM, SYNE2, RABGAP1L, CEP350, FYN,
RALGPS2, ARID1A, DMTF1, ZFP36L1, OXR1, WAC, CPSF6, ARHGAP26, POLR1B, CHEK2, ATM, SSH2, DEK, DNPEP, ATP2B1, ATP11B, ATF7IP, SGK1, ROCK2, FAM13B, PTP4A1, MRTFA, RBM33, OTUD4, HIF1A,
FKBP5, MIB1, SRSF11, CLOCK, PSD3, PDE4D, USP25, EFNA2, SLC39A10, PKN2, CHD7, MATR3, SIRT1, ABLIM1, DST, PDE7A, TCF12, SREK1, BCL2, PDS5B, CCNG2, LARP4, KDM3A, KAT6A, RTN4,
NSD1, UBXN7, ATOSA, FOXN2, BCL11A, TNS3, BACH2, FNDC3A, ZFP36L2, ITGAV, PTBP2, MACF1, RFX3, FANCA, ABHD2, ANK3, SOS2, CHD1, CCNT2, SP3, UBE3A, HECTD1, ARRDC3

Transcription factor: ZBTB44 (zinc finger and BTB domain containing 44)
